Organism: Homo sapiens
Source: Enrichr library PheWeb 2019
Set type: genes mapped to variants associated with a trait
Resource: http://pheweb.sph.umich.edu/

Genes (14):
DCTD, DDX18, EMC8, GABRA2, INTS6L, L3MBTL4, MMGT1, MTHFD1L, MYCBP2, PRKX, SLC9A6, SYT2, TSHZ2, ZEB2

Gene list: Cardiac complications, not elsewhere classified
